Organism: Xenopus tropicalis
Source: Gene Ontology annotations
Aspect: biological process
Evidence codes: IBA biological aspect of ancestor; IEA electronic annotation

Genes annotated directly (2):
- pan2 (poly(A) specific ribonuclease subunit PAN2): acts upstream of or within, IEA | involved in, IBA
- pan3 (poly(A) specific ribonuclease subunit PAN3): acts upstream of or within, IEA | involved in, IBA

Genes annotated directly: involved in, IBA (11):
cnot2, zfp36l2l, zfp36l1, XB5726464, samd4b, zfp36l2, parn, zfp36l2l.2, zfp36, cnot3, cnot6l

GO term: nuclear-transcribed mRNA poly(A) tail shortening
Shortening of the poly(A) tail of a nuclear-transcribed mRNA from full length to an oligo(A) length.
Identifier: GO:0000289
Parent terms: is a nuclear-transcribed mRNA catabolic process; part of nuclear-transcribed mRNA catabolic process, deadenylation-dependent decay
